Oxalobacter formigenes: curated Gene Ontology annotations
Source: UniProt-GOA
Evidence codes: EXP inferred from experiment; IDA direct assay; IPI physical interaction

oxalate catabolic process (biological process, GO:0033611)
- oxc (Oxalyl-CoA decarboxylase): involved in, IDA PMID:16216870

cytoplasm (cellular component, GO:0005737)
- frc (Formyl-CoA:oxalate CoA-transferase): located in, EXP PMID:2361939

ADP binding (molecular function, GO:0043531)
- oxc: enables, IDA PMID:16216870

formyl-CoA transferase activity (molecular function, GO:0033608)
- frc: enables, EXP PMID:15213226; enables, EXP PMID:18162462; enables, EXP PMID:18245280

identical protein binding (molecular function, GO:0042802)
- oxc: enables, IPI with UniProtKB:P40149 PMID:17637344

magnesium ion binding (molecular function, GO:0000287)
- oxc: enables, IDA PMID:16216870

oxalyl-CoA decarboxylase activity (molecular function, GO:0008949)
- oxc: enables, IDA PMID:16216870

thiamine pyrophosphate binding (molecular function, GO:0030976)
- oxc: enables, IDA PMID:16216870
